# PD181767

Organism: Homo sapiens
Source: Probes & Drugs

Targets (5):
- CA1 (carbonic anhydrase 1): biochemical pActivity 6.87
- CA12 (carbonic anhydrase 12): biochemical pActivity 7.79
- CA2 (carbonic anhydrase 2): biochemical pActivity 7.31
- CA9 (carbonic anhydrase 9): biochemical pActivity 6.67
- PTGS2 (prostaglandin-endoperoxide synthase 2): biochemical pActivity 5.65
